PMC6695281-mmc1.xlsx-Table S6-Table S6 Comparison Of The Expression Levels Of HLA Genes Between TP53-mutated And TP53-wildtype HNSCCs And Between HRAS-mutated And HRAS-wildtype HNSCCs TP53
Homo sapiens, Enrichr library Rummagene transcription factors

Study: PMC6695281
Set type: gene sets mined from supplementary tables of open-access papers
Resource: https://rummagene.com/

Genes (14):
- HFE (homeostatic iron regulator)
- HLA-DMA (major histocompatibility complex, class II, DM alpha)
- HLA-DMB (major histocompatibility complex, class II, DM beta)
- HLA-DOA (major histocompatibility complex, class II, DO alpha)
- HLA-DOB (major histocompatibility complex, class II, DO beta)
- HLA-DQA1 (major histocompatibility complex, class II, DQ alpha 1)
- HLA-DQA2 (major histocompatibility complex, class II, DQ alpha 2)
- HLA-DQB1 (major histocompatibility complex, class II, DQ beta 1)
- HLA-DQB2 (major histocompatibility complex, class II, DQ beta 2)
- HLA-DRA (major histocompatibility complex, class II, DR alpha)
- HLA-DRB1 (major histocompatibility complex, class II, DR beta 1)
- HLA-DRB3 (major histocompatibility complex, class II, DR beta 3)
- HLA-DRB4 (major histocompatibility complex, class II, DR beta 4)
- HLA-DRB5 (major histocompatibility complex, class II, DR beta 5)
